# neural crest cell differentiation

Organism: Macaca mulatta
Source: Gene Ontology annotations
Aspect: biological process
Evidence codes: IEA electronic annotation

The process in which a relatively unspecialized cell acquires specialized features of a neural crest cell.

Genes annotated directly: involved in, IEA (7):
- EDN1 (endothelin 1)
- EDNRA (endothelin receptor type A)
- FRZB (frizzled related protein)
- HTR2B (5-hydroxytryptamine receptor 2B)
- LRP6 (LDL receptor related protein 6)
- OTUD5 (OTU deubiquitinase 5)
- SIX1 (SIX homeobox 1)

Further genes annotated to more specific terms (28):
- TCOF1 (treacle ribosome biogenesis factor 1)
- JAG1 (jagged canonical Notch ligand 1)
- SEMA3D (semaphorin 3D)
- GSC (goosecoid homeobox)
- SOX8 (SRY-box transcription factor 8)
- CDC42 (cell division cycle 42)
- PITX2 (paired like homeodomain 2)
- SNAI2 (snail family transcriptional repressor 2)
- SEMA3F (semaphorin 3F)
- SOX9 (SRY-box transcription factor 9)
- KLHL12 (kelch like family member 12)
- NRP1 (neuropilin 1)
- HAND2 (heart and neural crest derivatives expressed 2)
- PHACTR4 (phosphatase and actin regulator 4)
- ERBB4 (erb-b2 receptor tyrosine kinase 4)
- RADIL (Rap associating with DIL domain)
- SEMA3C (semaphorin 3C)
- FOLR1 (folate receptor alpha)
- NOLC1 (nucleolar and coiled-body phosphoprotein 1)
- PHOX2B (paired like homeobox 2B)
- CDH2 (cadherin 2)
- NRP2 (neuropilin 2)
- SEMA3A (semaphorin 3A)
- GFAP (glial fibrillary acidic protein)
- CORO1C (coronin 1C)
- SOX10 (SRY-box transcription factor 10)
- KBTBD8 (kelch repeat and BTB domain containing 8)
- FN1 (fibronectin 1)

Identifier: GO:0014033
Parent terms: is a mesenchymal cell differentiation; is a stem cell differentiation
Child terms with annotated genes: neural crest cell development (29); neural crest cell fate commitment (4); cardiac neural crest cell differentiation involved in heart development (7)
